microRNA set: NONMMUG039733
Species: Mus musculus
Database: miEAA, NPInter precursor

microRNAs (11):
- mmu-mir-145a
- mmu-mir-150
- mmu-mir-200b
- mmu-mir-23a
- mmu-mir-23b
- mmu-mir-27a
- mmu-mir-27b
- mmu-mir-374b
- mmu-mir-421
- mmu-mir-455
- mmu-mir-494
